microRNA set: NDC1
Species: Homo sapiens
Database: miEAA, NPInter mature

microRNAs (10):
hsa-miR-125b-5p, hsa-miR-200c-3p, hsa-miR-665, hsa-miR-23c, hsa-miR-10b-3p, hsa-miR-10a-3p, hsa-miR-200b-5p, hsa-miR-217-5p, hsa-miR-429, hsa-miR-181b-3p
